GO term: tRNA-splicing ligase complex
Species: Rattus norvegicus
Database: Gene Ontology annotations
Description: A protein complex that catalyzes the ligation of cleaved pre-tRNAs by directly joining spliced tRNA halves to mature-sized tRNAs by incorporating the precursor-derived splice junction phosphate into the mature tRNA as a canonical 3',5'-phosphodiester.
Identifier: GO:0072669
Synonyms: tRNA splicing ligase complex
Parent terms: is a intracellular protein-containing complex; is a catalytic complex
Aspect: cellular component
Evidence codes: IBA biological aspect of ancestor; IEA electronic annotation; ISO sequence orthology; ISS sequence or structural similarity

Genes annotated directly (8):
- Rtraf (RNA transcription, translation and transport factor): part of, ISO
- Fam98a (family with sequence similarity 98, member A): part of, IBA
- Fam98b (family with sequence similarity 98, member B): part of, IBA; ISO
- Tslig2 (tRNA splicing ligase complex subunit 2): part of, IEA; ISS; IBA; ISO
- Fam98c (family with sequence similarity 98, member C): part of, IBA
- Rtcb (RNA 2',3'-cyclic phosphate and 5'-OH ligase): part of, IEA; ISS; IBA; ISO
- Zbtb8os (zinc finger and BTB domain containing 8 opposite strand): part of, IBA; ISO
- Ddx1 (DEAD-box helicase 1): part of, ISS; IEA; ISO
